Organism: Mus musculus
Source: miEAA, GO Annotations indirect mature

microRNAs (25):
mmu-miR-340-5p, mmu-miR-105, mmu-miR-302a-3p, mmu-miR-377-3p, mmu-miR-5127, mmu-miR-295-3p, mmu-miR-1896, mmu-miR-3470a, mmu-miR-302d-3p, mmu-miR-294-3p, mmu-miR-3085-3p, mmu-miR-5125, mmu-miR-150-5p, mmu-miR-3064-5p, mmu-miR-362-5p, mmu-miR-337-5p, mmu-miR-3087-3p, mmu-miR-291a-3p, mmu-miR-129-5p, mmu-miR-129-1-3p, mmu-miR-302b-3p, mmu-miR-129-2-3p, mmu-miR-3110-5p, mmu-let-7b-5p, mmu-miR-342-3p

microRNA set: clathrin-sculpted gamma-aminobutyric acid transport vesicle membrane (GO:0061202)
